Disease: Keratoderma, Palmoplantar
Species: Homo sapiens
Database: DisGeNET, curated associations
UMLS: C4551675
Class: Disease or Syndrome

Associated genes (16):
- AAGAB (alpha and gamma adaptin binding protein): score 0.62; CTD, GENOMICS_ENGLAND; 1 papers
- SLURP1 (secreted LY6/PLAUR domain containing 1): score 0.58; CTD, GENOMICS_ENGLAND; 3 papers
- GJB2 (gap junction protein beta 2): score 0.50; CTD; 1 papers
- KRT1 (keratin 1): score 0.50; GENOMICS_ENGLAND; 1 papers
- DSG1 (desmoglein 1): score 0.47; GENOMICS_ENGLAND; 0 papers
- KRT9 (keratin 9): score 0.47; GENOMICS_ENGLAND; 0 papers
- GJA1 (gap junction protein alpha 1): score 0.45; GENOMICS_ENGLAND; 2 papers
- KRT10 (keratin 10): score 0.45; GENOMICS_ENGLAND; 2 papers
- SERPINB7 (serpin family B member 7): score 0.45; GENOMICS_ENGLAND; 0 papers
- CTSC (cathepsin C): score 0.44; GENOMICS_ENGLAND; 1 papers
- RSPO1 (R-spondin 1): score 0.42; GENOMICS_ENGLAND; 0 papers
- KRT6C (keratin 6C): score 0.41; GENOMICS_ENGLAND; 0 papers
- KRT14 (keratin 14): score 0.40; GENOMICS_ENGLAND; 1 papers
- SMARCAD1 (SNF2 related chromatin remodeling ATPase with DExD box 1): score 0.40; GENOMICS_ENGLAND; 2 papers
- AQP5 (aquaporin 5): score 0.31; GENOMICS_ENGLAND; 0 papers
- SACK1G (scaffolding CK1 anchoring protein G): score 0.30; GENOMICS_ENGLAND; 1 papers
